# protein protein interaction variant WBPhenotype:0001370

Organism: Caenorhabditis elegans
Source: WormEnrichr library Phenotypes WormBase 2018
Set type: genes associated with a phenotype

Genes (19):
cks-1 rnp-3 daf-2 crp-1 syp-2 zyg-1 hsb-1 syp-1 gpa-16 spg-7 clpp-1 mdf-1 prmt-1 air-2 pop-1 Y32F6B.5 rnp-8 C50F4.16 ftt-2
